multiple mitochondrial dysfunctions syndrome 2
Xenopus laevis, Alliance of Genome Resources disease annotations

A multiple mitochondrial dysfunctions syndrome that is characterized by increased serum glycine and lactate, developmental regression in infancy, an encephalopathic disease course with seizures, spasticity, loss of head control, and abnormal movement, and has material basis in autosomal recessive inheritance of homozygous mutation in the bolA family member 3 gene on chromosome 2p13.

Identifier: DOID:0080134
Synonyms: BOLA3 deficiency; MMDS2; multiple mitochondrial dysfunctions syndrome 2 with hyperglycinemia
Parent terms: is a autosomal recessive disease; is a multiple mitochondrial dysfunctions syndrome; is a glycine encephalopathy
Evidence codes: IEA electronic annotation

Associated genes (1):
- bola3.S (bolA family member 3 S homeolog): implicated via orthology, IEA based on BOLA3 (Hsa)
